Organism: Homo sapiens
Source: DisGeNET, all sources
Class: Neoplastic Process

Score below 0.1, mostly text-mined (13):
ASMT, DICER1, CRX, CD99, MYC, MYCN, RB1, SMARCB1, TPH1, PDE4DIP, DROSHA, CRB3, DICER1-AS1

Disease: Childhood Pineoblastoma
UMLS: C3887520
